Gene set: MP:0005365 abnormal bile salt homeostasis
Species: Mus musculus
Database: Enrichr library MGI Mammalian Phenotype 2017
Set type: genes associated with a phenotype

Genes (18):
Abcc3, Cckar, Cyp27a1, Cyp7a1, Cyp8b1, Fabp6, Hsd3b7, Klb, Ncoa6, Nr0b2, Nr1d1, Nr1h3, Nr5a2, Pex10, Pnlip, Pon3, Slc51a, Stard10
